# GOMF_PROTEIN_SERINE_THREONINE_KINASE_BINDING

Organism: Mus musculus
Source: MSigDB 2026.2.Mm, GO molecular function

protein serine/threonine kinase binding

Members (48):
Akt1 Ap1b1 Ap2a2 App Axin1 Bace1 Cab39 Cdc25c Cdc6 Cdkn1a Cltc Dazap2 Dnajb2 Dnm1 Dnm1l Dnm2 Dnm3 Fermt2 Foxm1 Grin2b Gsk3a Gsk3b Irf5 Kif2a Lrp1
Map3k7 Mapk8 Mapre1 Mapre3 Mavs Mcrs1 Naip1 Naip2 Naip5 Naip6 Nsf Prkcd Prkce Prkch Ripk1 Ripk3 Slc12a1 Slc12a2 Slc12a3 Slc12a4 Sting1 Vhl Xiap

Exact source: GO:0120283
